# regulation of fungal-type cell wall organization (GO:0060237)

Organism: Saccharomyces cerevisiae
Source: YeastEnrichr library GO Biological Process 2018
Set type: genes annotated to a Gene Ontology biological process

Genes (18):
- AZF1 (Azf1p)
- BCK1 (mitogen-activated protein kinase kinase kinase BCK1)
- CBK1 (serine/threonine protein kinase CBK1)
- LRG1 (GTPase-activating protein LRG1)
- MKK1 (mitogen-activated protein kinase kinase MKK1)
- MKK2 (putative mitogen-activated protein kinase kinase MKK2)
- MSG5 (tyrosine/serine/threonine protein phosphatase MSG5)
- NCE102 (Nce102p)
- PKC1 (protein kinase C)
- RHO1 (Rho family GTPase RHO1)
- RNT1 (ribonuclease III)
- ROM2 (Rho family guanine nucleotide exchange factor ROM2)
- SAC7 (GTPase-activating protein SAC7)
- SLT2 (mitogen-activated serine/threonine-protein kinase SLT2)
- SNG1 (Sng1p)
- SSD1 (mRNA-binding translational repressor SSD1)
- YPK1 (serine/threonine protein kinase YPK1)
- YPK2 (putative protein kinase YPK2)
